Organism: Mus musculus
Source: miEAA, GO Annotations indirect mature

microRNAs (9):
- mmu-miR-149-5p
- mmu-miR-1896
- mmu-miR-1930-5p
- mmu-miR-3064-5p
- mmu-miR-3085-3p
- mmu-miR-343
- mmu-miR-3473c
- mmu-miR-34b-5p
- mmu-miR-760-3p

microRNA set: negative regulation of lymphocyte activation (GO:0051250)
